Transcription factor: ZNF420 (zinc finger protein 420)
Species: Homo sapiens
Database: ChEA3 tissue library, heart
Content: genes co-expressed with the factor in samples of this tissue

Co-expressed genes (300):
ZFP1, HLTF, ZNF569, ZNF354C, MIER3, MYNN, ZFP82, ZNF879, ZNF510, GPRASP3, ZNF285, ZNF14, RLF, RAD17, CBLL1, DPY19L4, FAM76B, CHM, POT1, TTC21B, CEP70, ZNF45, LTN1, CDC27, ZNF33B,
METTL4, PMS1, CEP44, TRAPPC8, HFM1, ZNF654, ZNF12, ZNF225, ZNF461, GTF3C3, THAP9, SMAD5, MAP4K3, LCORL, ZNF573, GTPBP10, FAM204A, CNOT10, MIOS, INTS8, ZNF780A, ZFP14, ZNF614, RSBN1, ZMYM4,
IKZF2, STRN3, ZNF615, ZNF182, GLMN, TSLIG2, ZNF418, SLF1, DHX40, LCA5, ZNF2, ELP3, ZNF140, ZNF229, C21orf91, ZNF250, KRABD4, SUZ12, CCDC88A, CUL5, GABPB1, RIOK2, CNOT6, ELMOD2, B4GALT6,
SASS6, STAG1, MIER1, ZNF846, MAP9, NSMCE2, ANKRD26, ACVR2A, ZNF197, RIT1, THUMPD2, MCM9, SNX4, AGPS, CSNK1G3, PRIMPOL, ABRAXAS1, EEIG2, ALKBH8, ZNF627, CCNC, ANGEL2, ORC3, WDR70, PRPF39,
ZNF570, PDIK1L, CEP290, MORC3, CNTLN, HEMK2, PEX1, UBR1, RMP64, CCDC18, ZNF559-ZNF177, ZBTB41, RNF2, IFT74, ZNF28, SMC6, DENND6A, TBC1D31, LSM11, ZNF700, ZBTB1, LNPK, TDRD3, NAB1, ATF2,
FAM114A2, ZFP37, U2SURP, CCNE2, EXOC5, HAUS6, LRRC34, RBAK, POLE2, CMTR2, EXOC2, ETAA1, ZNF184, LEMD3, PIBF1, LRIF1, SAMTOR, ZNF530, SWT1, RNGTT, ZNF146, CEP192, NEMP2, SIKE1, RCBTB1,
GDPD1, HECTD2, ZNF235, WRN, LRRC40, RPRD1A, LIN9, ZNF501, COPS2, ZNF836, AASDH, ZNF790, ZNF143, PPWD1, PTBP2, BTBD8, SNX16, ZNF75D, PTAR1, LRPPRC, HEATR5B, TFAM, ZNF443, ZNF782, SP4,
RNASEH2B, ERCC8, DCLRE1C, STX17, EFCAB13, KLHL27, RALGPS2, ZBTB6, SPEF2, PIK3C3, FBXO28, MED23, COG6, PUS10, ZNF221, FRRS1, KLF12, MANEA, ZFAND4, ZNF426, AP5M1, MACROD2, ZNF260, DMC1, TRAPPC13,
RAB11FIP2, DHX57, ZBTB35, COP1, KIAA1586, TPP2, TIAL1, ZNF572, SLC10A7, DPH5, ZNF180, MFAP3, STYX, TCEANC, ZSCAN20, CDKN2AIP, MSH3, CDC40, SCFD1, PRELID2, USP1, ZNF224, NSUN6, ZNF33A, ZNF709,
TTC5, ZNF234, USP45, PIGF, METTL15, PALS1, KIAA1143, SEPSECS, VPS50, ZBTB44, FEM1B, ZNF480, ODR4, DCLRE1A, LRRC58, TOP2B, TASOR, VPS54, ZNF644, ZNF254, ZNF304, PANK3, ETNK1, OBI1, CSRNP3,
SPATA7, AGGF1, ZNF22, POLR2B, SUCO, HCFC2, KMT5B, MIB1, ZNF823, ERI2, DESI2, ARFIP1, ZNF845, BBS10, ARL6, MAPK8, RPS6KC1, MKLN1, NSL1, YOD1, ARL5B, HACE1, FOXP2, PDS5B, IMPACT,
TAF2, CEP152, GEMIN5, EDRF1, ZBTB10, EFCAB7, HBS1L, BARD1, TMTC3, OTUD6B, SPICE1, ZNF670, TRIM23, ZNF343, NSUN3, ATE1, FPGT, CCDC181, MATR3, SPTY2D1, DNAJC24, PACRGL, PAN3, MRPL42, ZNF432
